CRX (cone-rod homeobox)
Homo sapiens, ChEA3 tissue library, cervix

Content: genes co-expressed with the factor in samples of this tissue

Co-expressed genes (300):
MYOG, NKAP, BCDIN3D, DCUN1D3, GABBR2, RP11-43P5.1, UBTFL9, MTHFD2P1, ZBTB8B, PCDHB1, RP11-93O17.2, AP006285.1, AP006285.2, HNRNPA1P54, RP11-503N18.5, SYT14, TIPE3, KCNMB1, FCGR2A, CCDC27, ZNF268, DPPA4, PGBD4, RP11-473P24.2, HMGB1P39,
ZNF70, SYT5, ZNF397, MAP4K1, TNFSF15, RNASEH2B, AC079907.1, OR7E5P, OR8X1P, PPBPP1, RP1-276J11.3, RP11-453N3.7, RP11-757O6.7, RP11-962G15.2, RP11-98H4.1, RP4-562D20.2, SNX3P1Y, YPEL5P3, ZNF114P1, RP11-490D19.11, AC004062.2, AC005255.6, BMP15, KRTAP9-9, OR2AJ1,
OR2M1P, OR4D10, OR52S1P, OR52Z1, OR5AS1, OR6Y1, REG1CP, RP11-1081L13.5, RP11-432M8.20, RP11-736K12.1, RP11-74D3.2, RPL7AP72, ABHD17AP9, AGGF1P4, AL050303.12, AP006288.1, BNIP3P6, CH17-184J24.5, CH17-60O17.4, EI24P1, ELL2P4, FAM218BP, FTLP16, GSTA12P, GZMOP,
HNRNPDP2, JCHAINP1, IGLVIV-53, IL25, KIR3DL1, KRTAP10-11, KRTAP8-1, MARK2P10, MRPL57P6, MS4A13, MTCO3P41, MTND4LP31, MTND4P18, NANOGP3, OR4A5, OR4A50P, OR4C13, OR4K5, OR4R2P, OR51N1P, OR52E1, OR5AK3P, OR5D17P, OR5I1, OR5M13P,
OR9K2, RARRES2P3, RARRES2P7, RP1-21P18.1, RP1-57E3.1, RP11-104C4.2, RP11-167P23.2, RP11-179G8.1, RP11-192B18.1, RP11-21C4.5, RP11-272M24.2, RP11-313I2.6, RP11-321E2.11, RP11-323K10.1, RP11-368M16.8, RP11-390F10.3, RP11-408E1.1, RP11-40H19.1, RP11-497J7.1, RP11-541H12.1, RP11-560L11.1, RP11-569H17.1, RP11-56P9.6, RP11-56P9.8, RP11-707M1.9,
RP11-93B21.1, RP11-97F8.1, RP13-147D17.1, RP3-437C15.2, RP4-801G22.2, RP5-926E3.1, RP6-60B16.1, RPEP5, RPS14P7, TRAV8-7, TRIM51CP, UBA52P9, UBE2V1P11, VN1R33P, VN1R68P, AC112220.2, AC135999.2, CRYGEP, CTD-2020P22.1, CYP2C61P, EEF1A1P37, FAM166AP5, FGFR3P1, FTH1P14, GPN3P1,
HAUS1P3, HNRNPDLP1, IGLC4, KRTAP10-9, KRTAP27-1, LARP7P1, LCE3B, LCE6A, LRRC30, MAGEA13P, MAGEB4, MED28P5, MTND6P13, NIP7P1, OR10G7, OR10J8P, OR14A16, OR2AI1P, OR4A15, OR4A43P, OR4A9P, OR4C2P, OR4E2, OR51A3P, OR51G1,
OR56A3, OR5BN2P, OR6C66P, OR6K2, OR6K3, OR6K5P, OR6R1P, OR6U2P, PRAMEF9, PRSS58, RAC1P8, RP1-52J10.9, RP11-102D18.1, RP11-1082I11.2, RP11-109E12.4, RP11-111A24.1, RP11-134C1.1, RP11-163O19.1, RP11-169E6.3, RP11-219H23.2, RP11-279O22.1, RP11-347H15.1, RP11-357E16.1, RP11-366M4.8, RP11-432M8.21,
RP11-448N11.1, RP11-476I15.6, RP11-552J9.6, RP11-56P9.4, RP11-598D12.1, RP11-632K21.7, RP11-701P16.3, RP11-713P14.1, RP11-715G15.2, RP4-552O12.1, RP5-1136G13.1, SLC20A1P3, STARP1, TRIM60P16, USP17L12, USP17L19, WARS2P1, AARS1P1, ABC12-47043100G14.2, ABC9-43961700F1.1, ABCB10P1, ABHD17AP8, AC002127.2, AC004386.3, AC004866.1,
AC005042.1, AC005176.3, AC005357.1, AC005626.3, AC006070.12, AC006133.3, AC006133.7, AC006328.1, AC006335.10, AC006335.6, AC006366.3, AC006390.4, AC006445.1, AC006499.9, AC006987.5, AC006989.2, AC007115.3, AC007274.2, AC007274.5, AC007322.1, AC007322.3, AC007322.5, AC007322.7, AC007742.3, AC007967.3,
AC007967.4, AC008173.1, AC008622.1, AC008641.1, AC008746.10, AC008984.5, AC009121.1, AC009161.1, AC009237.13, LINC03052, AC009237.4, AC009237.5, AC009237.6, AC009491.1, AC009491.2, AC009494.3, AC009892.2, AC009892.5, AC009892.9, AC009947.2, AC009965.1, AC010086.5, AC010141.1, AC010141.4, AC010141.6,
AC010141.8, AC010153.3, AC010518.2, AC010518.3, AC010655.1, AC010731.6, AC011233.2, AC011380.1, AC011998.2, AC012005.2, AC012075.1, AC012363.1, AC013269.5, AC013442.1, AC016694.2, AC016734.1, AC016907.2, AC016991.1, AC017019.1, AC018880.2, AC018892.8, AC018902.1, AC019185.3, AC022210.1, AC023128.2
